Set: Bronchiolitis
Species: Homo sapiens
Database: Enrichr library DisGeNET
Set type: genes associated with a disease
Resource: https://www.disgenet.org

Genes (65):
NR3C1, CX3CR1, IL4R, TAPBP, RNASE3, IFI27, IL3, TNF, VDR, ISYNA1, IL33R, PLCG2, PRF1, SFTPD, CCL3, TLR3, CLC, ISG20, SFTPA1, TRBV20OR9-2, CX3CL1, TLR4, IL9, IFNA5, MUC5AC,
PLF, IL20, COL5A1, TLR2, SDCCAG8, JUN, CCR5, CD14, TLR7, CCL5, CXCL8, PMCH, IL2RA, IL15, CXCR2, TAP1, IL19, IL5, ADRB2, IL13, ICAM1, IFNL1, TAP2, CCL2, TNFRSF1A,
IL4, IL2, NOS2, CTLA4, TLR1, GC, IL18, IFNG, IL17A, LTA, COPD, IFNL3, DHPS, NFKBIA, IL10
